GPSM1 (Homo sapiens): relations recorded in curated interaction databases

GPSM1 interacts with BHLHE40 (IntAct/BioGRID) [PMID 32296183]; BRD4 (IntAct/BioGRID) [PMID 26186194, 28514442, 33961781]; CBS (BioGRID) [PMID 23718855]; CCDC158 (IntAct/BioGRID/HPRD) [PMID 16189514, 29892012]; CHAMP1 (BioGRID) [PMID 33961781]; CTDSP1 (IntAct/BioGRID) [PMID 21653829]; CUL3 (IntAct/BioGRID) [PMID 21145461]; DACH1 (IntAct/BioGRID) [PMID 28514442, 33961781]; DAZAP2 (IntAct/BioGRID/HPRD) [PMID 16189514]; DCAF11 (IntAct/BioGRID) [PMID 32296183]; DMRT3 (IntAct/BioGRID) [PMID 32296183]; EEF1AKMT3 (BioGRID) [PMID 33961781]; FAM161B (IntAct/BioGRID) [PMID 32296183]; FAM83A (IntAct/BioGRID) [PMID 32296183]; FAM90A1 (IntAct/BioGRID) [PMID 32296183]; FGFR4 (IntAct/BioGRID) [PMID 35384245]; FXR2 (IntAct/BioGRID) [PMID 21653829]; GCM2 (IntAct/BioGRID) [PMID 32296183]; GLIS2 (IntAct/BioGRID) [PMID 32296183]; GNAI1 (IntAct/BioGRID) [PMID 14530282, 26186194, 28514442, 33961781]; GNAI3 (IntAct/BioGRID) [PMID 12719437, 21209316, 26186194, 28514442, 33961781]; HMG20A (IntAct/BioGRID) [PMID 32296183]; INSC (BioGRID/HPRD) [PMID 16458856, 33961781]; KANK2 (IntAct/BioGRID) [PMID 25416956]; KLHL18 (IntAct/BioGRID) [PMID 26186194, 28514442].
GPSM1 interacts with MAP1LC3A (BioGRID) [PMID 21209316]; MAPT (IntAct) [PMID 35063084]; NPAS1 (BioGRID) [PMID 33961781]; NTRK1 (BioGRID) [PMID 25921289]; NUMA1 (IntAct/BioGRID) [PMID 26186194, 28514442, 33961781]; OSTM1 (BioGRID) [PMID 12826607]; PLEKHA4 (BioGRID) [PMID 31091453]; POGZ (BioGRID) [PMID 33961781]; PPP6R3 (BioGRID) [PMID 23718855, 26186194, 33961781]; PRKN (BioGRID) [PMID 35256949, 35509820]; PTPDC1 (BioGRID) [PMID 28675297]; RALBP1 (BioGRID) [PMID 23718855]; RIBC1 (IntAct/BioGRID) [PMID 32296183]; SAPCD2 (IntAct/BioGRID) [PMID 26186194, 28514442, 33961781]; SEPTIN1 (IntAct/BioGRID) [PMID 32296183]; TANK (IntAct/BioGRID) [PMID 30561431]; TASOR2 (IntAct/BioGRID) [PMID 32296183]; TEKT4 (IntAct/BioGRID) [PMID 32296183]; TNS2 (BioGRID) [PMID 28675297]; TRIM23 (BioGRID) [PMID 23718855]; TRIM67 (BioGRID) [PMID 36215168]; TRIP13 (IntAct/BioGRID/HPRD) [PMID 16189514]; UGP2 (IntAct/BioGRID) [PMID 26186194, 28514442, 33961781]; USHBP1 (IntAct/BioGRID/HPRD) [PMID 16189514]; USP9X (BioGRID) [PMID 20305814].
GPSM1 interacts with VEZF1 (IntAct/BioGRID) [PMID 32296183]; WDR83 (IntAct/BioGRID) [PMID 26186194, 28514442, 33961781]; XPO1 (BioGRID) [PMID 26673895]; ZBED1 (IntAct/BioGRID/HPRD) [PMID 16189514].